microRNA set: GO0007160 cell matrix adhesion
Species: Homo sapiens
Database: miEAA, miRWalk GO mature

microRNAs (113):
hsa-let-7a-5p, hsa-let-7b-5p, hsa-let-7c-5p, hsa-let-7f-5p, hsa-miR-1-3p, hsa-miR-101-3p, hsa-miR-103a-3p, hsa-miR-106b-5p, hsa-miR-10b-5p, hsa-miR-122-5p, hsa-miR-1226-3p, hsa-miR-124-3p, hsa-miR-1258, hsa-mir-1258, hsa-miR-125b-5p, hsa-miR-126-3p, hsa-miR-126-5p, hsa-miR-1301-3p, hsa-miR-130b-5p, hsa-miR-133a-3p, hsa-miR-137-3p, hsa-miR-142-3p, hsa-miR-145-5p, hsa-miR-146a-5p, hsa-miR-146b-5p,
hsa-miR-148b-3p, hsa-miR-150-5p, hsa-miR-155-5p, hsa-miR-15b-5p, hsa-miR-16-5p, hsa-miR-17-3p, hsa-miR-17-5p, hsa-miR-181a-5p, hsa-miR-181d-5p, hsa-miR-183-5p, hsa-miR-185-5p, hsa-miR-186-5p, hsa-miR-18a-3p, hsa-miR-18a-5p, hsa-miR-192-5p, hsa-miR-193b-3p, hsa-miR-194-5p, hsa-miR-195-5p, hsa-miR-196a-5p, hsa-miR-199a-3p, hsa-miR-19a-3p, hsa-miR-19b-1-5p, hsa-miR-19b-3p, hsa-miR-200a-3p, hsa-miR-200c-3p,
hsa-miR-204-5p, hsa-miR-205-5p, hsa-miR-20a-5p, hsa-miR-21-5p, hsa-miR-214-3p, hsa-miR-215-5p, hsa-miR-216a-5p, hsa-miR-221-3p, hsa-miR-222-3p, hsa-miR-23a-3p, hsa-miR-24-3p, hsa-miR-25-3p, hsa-miR-26a-5p, hsa-miR-26b-5p, hsa-miR-29a-3p, hsa-miR-29b-3p, hsa-miR-29c-3p, hsa-miR-30a-5p, hsa-miR-30c-5p, hsa-mir-31, hsa-miR-31-3p, hsa-miR-31-5p, hsa-miR-32-5p, hsa-miR-320a-3p, hsa-miR-320b,
hsa-miR-320c, hsa-miR-324-3p, hsa-miR-324-5p, hsa-mir-328, hsa-miR-328-3p, hsa-miR-330-3p, hsa-miR-331-3p, hsa-miR-335-5p, hsa-miR-340-5p, hsa-miR-34a-5p, hsa-miR-373-3p, hsa-miR-374b-5p, hsa-miR-375-3p, hsa-miR-378a-3p, hsa-miR-423-3p, hsa-miR-425-5p, hsa-miR-455-3p, hsa-miR-484, hsa-miR-494-3p, hsa-mir-520c, hsa-miR-520c-3p, hsa-miR-532-3p, hsa-miR-542-3p, hsa-miR-559, hsa-miR-608,
hsa-miR-615-3p, hsa-miR-625-5p, hsa-miR-652-3p, hsa-miR-661, hsa-miR-708-5p, hsa-miR-744-5p, hsa-miR-769-5p, hsa-miR-877-3p, hsa-miR-9-3p, hsa-miR-92a-3p, hsa-miR-92b-3p, hsa-miR-93-5p, hsa-miR-98-5p
